Organism: Rattus norvegicus
Source: Alliance of Genome Resources disease annotations
Further genes annotated only to more specific terms: 1093
Evidence codes: IEA electronic annotation

Associated genes (7):
- Bcl11a (BCL11 transcription factor A): implicated via orthology, IEA based on Cph (Dme)
- Bcl11b (BCL11 transcription factor B): implicated via orthology, IEA based on Cph (Dme)
- Drd4 (dopamine receptor D4): implicated via orthology, IEA based on DRD4 (Hsa)
- Foxp1 (forkhead box P1): implicated via orthology, IEA based on FoxP (Dme)
- Foxp2 (forkhead box P2): implicated via orthology, IEA based on FoxP (Dme)
- Foxp3 (forkhead box P3): implicated via orthology, IEA based on FoxP (Dme)
- Foxp4 (forkhead box P4): implicated via orthology, IEA based on FoxP (Dme)

Disease: specific developmental disorder
A developmental disorder of mental health that categorizes specific learning disabilities and developmental disorders affecting coordination.
Identifier: DOID:0060038
Parent terms: is a developmental disorder of mental health
Child terms with annotated genes: fetal alcohol spectrum disorder (47); intellectual disability (958); communication disorder (89); stereotypic movement disorder (1); tic disorder (9); learning disability (15); Attention Deficit and Disruptive Behavior Disorders (66)
